AFF4 human tf ARCHS4 coexpression
Homo sapiens, Enrichr library ARCHS4 TFs Coexp

Set type: genes whose expression correlates most with the named gene across public RNA-seq samples
Resource: http://amp.pharm.mssm.edu/archs4

Genes (299):
ABHD2, ABL1, ACACA, ADAM9, ADD1, AFAP1, AFDN, AFF1, AGFG1, AHCTF1, AHNAK, AKAP11, ALCAM, AMOTL1, ANKFY1, ANKRD17, ANKRD50, ANKRD52, AP000769.1, AP1G1, AP2B1, APP, ARCN1, ARFGEF2, ARHGAP21,
ARHGAP35, ARHGEF11, ARHGEF12, ARHGEF17, ASH1L, ASXL2, ATG2B, ATP11B, ATP13A3, ATP1A1, ATP2A2, ATP2B4, ATP2C1, ATP9A, ATRN, ATXN1L, BACE1, BIRC6, BLTP1, BLTP2, BMPR2, BPNT2, BRAF, CAMSAP2, CANX,
CDC42BPB, CDC50A, CDK12, CHD2, CHD3, CHD4, CHD8, CLIC4, CLTC, CMIP, CMTM4, CPD, CPEB2, CREB3L2, CREBBP, CRYBG3, CTNNA1, CTNND1, DDX17, DDX6, DICER1, DIP2B, DLG5, DMXL1, DNAJC13,
DOCK1, DST, DUTP7, DYNC1H1, DYNC1LI2, DYNLL2, DYRK1A, ECPAS, EIF3A, EIF4G1, EP300, ERBIN, ERC1, ETV1, EXOC6B, EXT1, FAM168B, FAT1, FBXW11, FEM1B, FLNB, FNDC3A, FNDC3B, FNIP2, FUBP3,
GBF1, GNB1, GNG12, GNS, GOLGA4, GOLGB1, GPR107, GSK3B, GTF2I, GTF3C1, HDLBP, HECTD1, HECTD4, HERC1, HIF1A, HIVEP2, HSP90B1, HSPH1, HTT, HUWE1, ICE1, IGF2R, IL1R1, IL6ST, IPO7,
IRS1, ITGAV, ITGB1, KAT6A, KDM3B, KDM5C, KIDINS220, KIF13A, KIF1B, KIF5B, KIRREL1, KMT2A, KMT2C, KMT2D, LAMB1, LAMC1, LIFR, LMTK2, LPP, LRP1, MACF1, MAFG, MAP4, MAP4K4, MAPK8,
MED13, MED13L, MEX3C, MIB1, MPRIP, MTCL2, MTOR, MTRNR2L1, MYO1B, MYOF, NBR1, NCKAP1, NDST1, NEO1, NFAT5, NFE2L1, NOMO1, NOTCH2, NR1D2, NR2C2, NSD1, NUFIP2, OCRL, OSBP, OSMR,
PAFAH1B1, PALM2AKAP2, PANK3, PARVA, PCDHB3, PCGF3, PCNX1, PICALM, PIK3C2A, PIK3CA, PIP5K1A, PLEKHA8, PLXNA1, PRPF8, PRR14L, PRRC2B, PSME4, PTPN11, PTPN21, PTPRK, PTPRM, PTPRS, PUM1, PURB, RAB5B,
RABGAP1, RAD23B, RALGAPA1, RALGAPB, RANBP2, RAPH1, RASSF8, RC3H2, RLF, RLIM, RNF169, ROCK2, RRAGC, SACS, SAMD4A, SCAF8, SCARB2, SEC16A, SEC24A, SEC24D, SEC61A1, SECISBP2L, SELENOI, SETD5, SETD7,
SFPQ, SGMS2, SH3PXD2A, SIK2, SKI, SLC4A7, SLK, SLMAP, SMG1, SMG7, SMURF1, SPAG9, SPEN, SPTAN1, SPTBN1, SRRM2, STRN, SUPT6H, SYNJ2, TACC1, TANC1, TANC2, TAOK1, TASOR2, TBX3,
TCF20, TEAD1, TET3, TIMP2, TJP1, TM9SF3, TMED7-TICAM2, TNFRSF10D, TNKS2, TNPO1, TPM4, TRAPPC10, TRIO, TRIP12, TRRAP, UBE2H, UBE3C, UBQLN1, UBR4, UBR5, UGGT1, UHMK1, UNC13B, USP24, USP34,
UTRN, VMP1, VPS13A, VPS13C, VPS13D, WAC, WASHC2A, WASHC2C, WASL, WDFY3, WDR26, WDR82, WNK1, YAP1, YWHAG, ZBED6, ZBTB38, ZC3H11A, ZCCHC14, ZFP91, ZFYVE9, ZHX3, ZNF664, ZZEF1
